Organism: Saccharomyces cerevisiae
Source: Enrichr library PPI Hub Proteins
Set type: proteins that physically interact with the named protein or belong to its complex
Resource: http://amp.pharm.mssm.edu/X2K

Genes (373):
ABP140, ACE2, ACO1, ADA2, AEP2, AIM23, AIM3, AIM39, ALE1, ALY2, AMA1, AMD1, AMS1, APE2, APL3, APL6, ARA1, ARO1, ASG1, ATG11, ATG12, ATG23, ATG34, ATP11, ATP2,
ATP25, AUS1, AYR1, BAT2, BCD1, BDF1, BDS1, BEM2, BFR1, BFR2, BOI1, BRE1, BRL1, BRR2, BSC4, BSP1, BUD2, BUR2, CAC2, CAF4, CBC2, CCR4, CCT8, CCZ1, CDC14,
CDC37, CDC73, CEX1, CFT1, CHD1, CHS3, CIK1, CIN8, CLU1, COG6, CRM1, CTF4, CTK2, CTR9, CUL3, CUR1, CWC2, CYM1, CYR1, CYS4, DAK2, DBF2, DED1, DEF1, DIA2,
DLD3, DNF3, DNM1, DOP1, DOT1, DPL1, DST1, EAF3, EAF7, ECM29, ECM32, EKI1, ELA1, ELP2, ENA1, ENO2, ERB1, ERG5, ESC1, ESC8, ESF2, FAP1, FBA1, FBP26, FES1,
FHL1, FMP40, FRA1, FUS3, FYV7, GAL11, GCD10, GCD11, GCD2, GDA1, GDB1, GDH1, GDH2, GEM1, GGA1, GIC1, GLN1, GLT1, GNP1, GPT2, GSF2, GUT1, GYP1, HAL5, HAT1,
HCA4, HCM1, HFA1, HIR2, HMG1, HOF1, HSC82, HSP82, IDP3, IMA2, IML1, INO80, IPI1, IRC24, IRR1, ISW1, KIN2, KIP1, LAA1, LAM1, LAP3, LCB5, LDB17, LRG1, LSC1,
LSM12, LTE1, LYS20, LYS4, MAK11, MCM10, MCM2, MDS3, MEC1, MED4, MET13, MET3, MFM1, MFT1, MID1, MKT1, MLC1, MLP1, MON2, MRC1, MRPL9, MRS4, MSH1, MSN5, MTH1,
MYO1, MYO2, MYO4, MYO5, NAB6, NAR1, NGL1, NIF3, NIP100, NMD2, NOC4, NOP13, NOP4, NSR1, NTH2, NTO1, NUP1, NUP133, NUP159, NUP188, NUP192, NUP2, NUT1, OCT1, ORC1,
ORC4, ORC6, OXP1, OYE2, PAN2, PAT1, PDC1, PDR10, PDR15, PDS5, PET123, PET8, PEX11, PEX14, PEX18, PEX7, PFK26, PGI1, PGM1, PGM2, PHB2, PHO80, PHO85, PIC2, PIH1,
PIL1, PIP2, PLB2, PLP2, PMP1, PNC1, POP4, POR1, PRD1, PRE9, PRO2, PRP19, PRP22, PRP43, PRP8, PRX1, PSA1, PSP2, PTK2, PYC2, RAD4, RAD51, RBG2, RCO1, REA1,
RFA1, RFC1, RFC5, RGS2, RIB3, RIM15, RIM8, RLF2, RNR1, RNR4, RPA2, RPB2, RPB9, RPC34, RPL22A, RPL22B, RPL3, RPN11, RPN5, RPS0A, RRP12, RRP5, RRT13, RSC4, RTG2,
RTS3, RTT103, RVS161, SCS7, SDS24, SEC4, SEF1, SFB2, SFG1, SGO1, SGT2, SHE9, SIN3, SIP3, SIR3, SIS1, SKS1, SMC1, SMC2, SMC5, SMI1, SMT3, SNT2, SPB4, SPO12,
SPT16, SPT5, SRB4, SRC1, SRP14, SRS2, SSA1, SSA2, SSE1, SSE2, SSK1, STH1, STV1, SUA7, SWR1, SWT1, SYP1, TAF14, TAL1, TAT1, TAZ1, TBS1, TCB1, TDH3, TEF1,
TFC1, TFC3, TFC4, TOD6, TOM1, TOP2, TOP3, TRF5, TRK1, TRP5, TRS130, TSC11, TTI1, TUB2, UBP13, UBP15, UBP2, UFD4, URA2, URA3, URA7, USO1, UTP8, VAS1, VID22,
VID24, VID28, VMA2, VPS15, VPS29, VPS3, VPS35, VPS62, VPS70, VPS71, VPS8, YAH1, YAP3, YAT1, YAT2, YCF1, YDJ1, YEL1, YPK1, YPK2, YPT53, YTM1, ZDS1

Set: HSP42
